Disease: autosomal recessive nonsyndromic deafness 6
Species: Homo sapiens
Database: Alliance of Genome Resources disease annotations
Description: An autosomal recessive nonsyndromic deafness that is characterized by prelingual onset with severe to profound, stable hearing loss and has material basis in mutation in the TMIE gene on chromosome 3p21.
Identifier: DOID:0110512
Synonyms: autosomal recessive deafness 6; AUTOSOMAL RECESSIVE NONSYNDROMIC HEARING LOSS 6; DFNB6; neurosensory nonsyndromic recessive deafness 6; NSRD6; TMIE-RELATED CONDITION
Parent terms: is a autosomal recessive nonsyndromic deafness
Evidence codes: IAGP association of genotype and phenotype

Associated genes (1):
- TMIE (transmembrane inner ear): implicated, IAGP
